Organism: Homo sapiens
Source: ChEA3, ReMap ChIP-seq library
Content: genes near the strongest ChIP-seq peaks of the factor, merged over experiments

Putative targets (5):
NPAS4, RNU1-84P, PELI3, MRPL11, SLC29A2

Transcription factor: ZNF335 (zinc finger protein 335)
